GO term: Ssh1 translocon complex
Species: Caenorhabditis elegans
Database: Gene Ontology annotations
Description: A translocon complex that contains a core heterotrimer of alpha, beta and gamma subunits, and may contain additional proteins (translocon-associated proteins or TRAPs); in budding yeast the core proteins are Ssh1p, Sbh2p, and Sss1p. The Ssh1 translocon complex is involved in the cotranslational pathway of protein transport across the ER membrane, and recognizes proteins bearing strongly hydrophobic signal sequences.
Identifier: GO:0071261
Parent terms: is a translocon complex
Aspect: cellular component
Evidence codes: IBA biological aspect of ancestor

Genes annotated directly (1):
- sec-61.G (Protein transport protein Sec61 subunit gamma): part of, IBA
